# RP11-725D20.1

Organism: Homo sapiens
Source: miEAA, NPInter mature

microRNAs (3):
hsa-miR-485-3p hsa-miR-665 hsa-miR-6884-5p
